Organism: Homo sapiens
Source: miEAA, HMDD precursor

microRNAs (1):
hsa-mir-149

microRNA set: Charcot-Marie-Tooth Disease Type 1A
